Gene list: TG(20:0/20:2n6/18:1(9Z))
Species: Homo sapiens
Database: Harmonizome dataset HMDB Metabolites of Enzymes
Link: http://www.hmdb.ca/metabolites/HMDB45925
Set type: metabolite
Association: protein-metabolite associations by manual literature curation
Measurement: association by literature curation

Genes (34):
APOA1, APOA4, APOA5, APOB, APOC3, APOE, CD36, CEL, CES1, CETP, CPT1A, CPT1B, CPT2, DGAT1, DGAT2, LIPA, LIPC, LIPE, LIPF, LIPG, LPL, MGLL, MOGAT1, MOGAT2, MOGAT3,
MTTP, P4HB, PLB1, PNLIP, PNLIPRP1, PNLIPRP2, PNPLA3, PNPLA4, SLC27A1
